# pancreatic intraductal papillary-mucinous neoplasm

Organism: Mus musculus
Source: Alliance of Genome Resources disease annotations
Evidence codes: IEA electronic annotation

A pancreatic cancer that is characterized as a slow-growing epithelial neoplasm with ductal differentiation that arises from the exocrine pancreas and grows mostly within the pancreatic ducts.

Associated genes (3):
- Trp53 (transformation related protein 53): implicated via orthology, IEA based on TP53 (Hsa)
- Akt1 (Akt serine/threonine kinase 1): implicated via orthology, IEA based on AKT1 (Hsa)
- Vegfd (vascular endothelial growth factor D): marker via orthology, IEA based on VEGFD (Hsa)

Identifier: DOID:7575
Synonyms: IPMN
Parent terms: is a malignant exocrine pancreas neoplasm
